Organism: Mus musculus
Source: miEAA, GO Annotations indirect mature

microRNAs (26):
- mmu-let-7b-5p
- mmu-miR-106a-5p
- mmu-miR-106b-5p
- mmu-miR-1192
- mmu-miR-149-5p
- mmu-miR-17-5p
- mmu-miR-182-5p
- mmu-miR-200b-3p
- mmu-miR-200c-3p
- mmu-miR-20a-5p
- mmu-miR-20b-5p
- mmu-miR-223-3p
- mmu-miR-24-3p
- mmu-miR-26a-5p
- mmu-miR-27b-3p
- mmu-miR-3065-5p
- mmu-miR-30e-5p
- mmu-miR-327
- mmu-miR-340-5p
- mmu-miR-429-3p
- mmu-miR-495-3p
- mmu-miR-5101
- mmu-miR-686
- mmu-miR-7b-5p
- mmu-miR-9-5p
- mmu-miR-93-5p

microRNA set: embryonic viscerocranium morphogenesis (GO:0048703)
